Transcription factor: ESX1 (ESX homeobox 1)
Species: Homo sapiens
Database: ChEA3 tissue library, adipose
Content: genes co-expressed with the factor in samples of this tissue

Co-expressed genes (300):
SPANXC, SPANXB1, RXFP3, SPANXD, TUBA3C, TGM2, SPANXA1, SPANXA2, CT47A7, MGAT5B, NPBWR1, RHOBTB3, GAGE12J, COLEC10, AC103563.3, RP11-167P23.2, GAGE13, IGHV3-36, PKM, NEFH, GAGE2E, CCNB1, CEACAM18, DRD2, DEPDC1B,
DSCR4, KIF20A, TUBB, MAGEA2B, COX6CP13, GAGE2A, ENO1, CT45A3, GAGE12C, GAGE12D, PAGE1, STMN3, TRPA1, IGHV7-40, DNER, CT45A1, CDC25C, NPTX1, MAGEA1, NPY, GBX1, GAGE12F, GAGE12G, RP11-114H23.3, LYPD6B,
MAGEA6, MEIOB, TOP2A, LMNB1, IGHVII-44-2, MAGEC2, APOBEC3B, L1CAM, MYPN, FOXR2, KIF4A, TPX2, KRT81, GINS1, TYRP1, IGHVIII-38-1, IGHVII-33-1, RP1-273G13.2, GAGE1, TK1, DUX4L35, RP11-215A19.2, MDK, MED15P6, TDRD9,
TUFMP1, SFRP1, GAGE10, FAM133A, MCIDAS, CDCA5, MAGEA12, HTR7, CYP26A1, PLK1, CSAG1, TSPY5P, AC005336.5, NKX2-6, MAGEA3, DIAPH3, CT83, HJURP, UBE2C, CCNA1, SACK1D, CSAG2, MAGEA11, PRAME, CCNB2,
MAP7D2, SNRPCP14, CTD-2134P3.2, C1QL1, TIMELESS, MYBL2, DSCR8, ESPL1, RP11-811I15.1, ITGA3, GTSF1, HSP90AB1, TFAP2A, RMI2, RIBC2, ANLN, UGT3A2, CT45A10, CTD-2545M3.6, KRT18P58, CPA4, CDCA8, MAGEC1, SYNGR3, RP11-570J4.1,
PKMYT1, TEX13C, TRIP13, RP11-411G2.1, PRDM13, KIFC1, GBX2, RPRML, NCAPD3, RP11-408E5.4, GAPDHP14, PIMREG, DLL3, PASD1, SAPCD2, AURKA, CCNJL, F12, GAGE12H, FANCI, CACNG4, TMEM82, ETV4, ADGRE1, ADRA1D,
SLC27A6, CIMIP2C, PLEKHG4B, CDC6, CENPH, XAGE2, SSX6P, MAGEA10, CDC20, KPNA2, NCAPD2, TERT, ASF1B, LL0XNC01-116E7.4, SEPTIN4, CENPA, KIF2C, PHF19, RP11-402P6.12, RDM1, NXF2B, AHCYP8, FOXM1, PRR11, PTTG1,
SPAG5, QRFPR, CH17-53B9.2, NLRP4, CSAG4, OR52E6, GPR19, TACC3, CD44, CBX2, GINS2, MCM7, GTSE1, CCT5, EN2, CT45A5, CACNG6, PSRC1, C1QL4, TPTE, SCG2, MAP3K9, IGHV3-47, CDC45, TP53TG3C,
EPOP, FEN1, MELK, HPDL, RFWD3, CEP72, IGHV3-35, TYMS, RRM2, MKI67, CDCA4, SUMO2P20, DLGAP5, HOXC13, PCNA, FOXRED2, SLC45A2, INCENP, KRT8P7, LMNB2, DLK2, ERCC6L, BUB1, HMGB3, VENTXP5,
RP11-368M16.10, LZTS1, CFAP77, XAGE1A, CDCA2, SLC25A24P2, CDCA7, HOMER2P1, ACY3, NECTIN1, TOX2, LHX1, ABCC4, IGSF3, CYP2S1, AC103563.4, TEX19, DNMT1, RPS6P8, LDHA, ELOVL2, PRC1, KRT18, FLNA, CSE1L,
NCAPG2, HPCAL1, FAM169A, DUSP9, MRPL45P1, NKX2-4, KIF22, E2F8, SAGE1, GDF1, RP11-374M1.10, HMMR, GAPDH, NEK2, RUMY3, FTLP12, CT55, RP11-540B6.3, SPMIP9, AC103563.2, ORC1, ALX4, OSMR, MIA, UBE2S,
CKAP5, GOT2, MCM2, APOBEC3F, CKS2, ITGA2, SNRPB, NR1H4, ASIC2, KIF23, CDC25B, SKA3, PBK, FAM81A, RNASEH1P1, KIF15, DYNC2I2, PHLDA2, SIGLEC28P, TNFSF11, ACRV1, MAGEA2, HTR2C, IPO5, CFHR4
